Organism: Danio rerio
Source: Alliance of Genome Resources disease annotations
Evidence codes: IEA electronic annotation

Associated genes (40):
- actn4 (actinin, alpha 4): implicated via orthology, IEA based on ACTN4 (Hsa)
- actr3 (actin related protein 3): marker via orthology, IEA based on Actr3 (Rno)
- agt (angiotensinogen): marker via orthology, IEA based on Agt (Rno)
- agtr1b (angiotensin II receptor, type 1b): marker via orthology, IEA based on Agtr1a (Rno)
- agtr2 (angiotensin II receptor, type 2): marker via orthology, IEA based on Agtr2 (Rno)
- angpt2a (angiopoietin 2a): marker via orthology, IEA based on Angpt2 (Rno)
- apol1 (apolipoprotein L1): implicated via orthology, IEA based on APOL1 (Hsa)
- apold1a (apolipoprotein L domain containing 1a): implicated via orthology, IEA based on APOL1 (Hsa)
- apold1b (apolipoprotein L domain containing 1b): implicated via orthology, IEA based on APOL1 (Hsa)
- ccl35.1 (chemokine (C-C motif) ligand 35, duplicate 1): marker via orthology, IEA based on CCL3 (Hsa)
- ccl35.2 (chemokine (C-C motif) ligand 35, duplicate 2): marker via orthology, IEA based on CCL3 (Hsa)
- cd2ap (CD2 associated protein): implicated via orthology, IEA based on CD2AP (Hsa)
- cmasa (cytidine monophosphate N-acetylneuraminic acid synthetase a): implicated via orthology, IEA based on Cmas (Mmu)
- cmasb (cytidine monophosphate N-acetylneuraminic acid synthetase b): implicated via orthology, IEA based on Cmas (Mmu)
- hspb1 (heat shock protein family B (small) member 1): marker via orthology, IEA based on HSPB1 (Hsa)
- lipca (lipase C, hepatic type a): implicated via orthology, IEA based on Lipc (Rno)
- lpla (lipoprotein lipase a): marker via orthology, IEA based on Lpl (Rno)
- mmp2 (matrix metallopeptidase 2): marker via orthology, IEA based on Mmp2 (Rno)
- mmp9 (matrix metallopeptidase 9): marker via orthology, IEA based on Mmp9 (Rno)
- myo9aa (myosin IXAa): implicated via orthology, IEA based on Myo9a (Mmu)
- myo9ab (myosin IXAb): implicated via orthology, IEA based on Myo9a (Mmu)
- pias1b (protein inhibitor of activated STAT, 1b): marker via orthology, IEA based on Pias1 (Rno)
- ppp3ca (protein phosphatase 3, catalytic subunit, alpha isozyme): marker via orthology, IEA based on PPP3CA (Hsa)
- ppp3cb (protein phosphatase 3, catalytic subunit, beta isozyme): marker via orthology, IEA based on PPP3CA (Hsa)
- rap1gapa (RAP1 GTPase activating protein a): marker via orthology, IEA based on RAP1GAP (Hsa)
- rap1gapb (RAP1 GTPase activating protein b): marker via orthology, IEA based on RAP1GAP (Hsa)
- serpine1 (serpin peptidase inhibitor, clade E (nexin, plasminogen activator inhibitor type 1), member 1): marker via orthology, IEA based on Serpine1 (Rno)
- shha (sonic hedgehog signaling molecule a): marker via orthology, IEA based on SHH (Hsa)
- shhb (sonic hedgehog signaling molecule b): marker via orthology, IEA based on SHH (Hsa)
- srgap1a (SLIT-ROBO Rho GTPase activating protein 1a): implicated via orthology, IEA based on Srgap1 (Mmu)
- srgap1b (SLIT-ROBO Rho GTPase activating protein 1b): implicated via orthology, IEA based on Srgap1 (Mmu)
- tmem63c (transmembrane protein 63C): marker via orthology, IEA based on TMEM63C (Hsa)
- tnfaip2a (tumor necrosis factor, alpha-induced protein 2a): implicated via orthology, IEA based on Tnfaip2 (Mmu)
- tnfaip2b (tumor necrosis factor, alpha-induced protein 2b): implicated via orthology, IEA based on Tnfaip2 (Mmu)
- trim8a (tripartite motif containing 8a): implicated via orthology, IEA based on TRIM8 (Hsa)
- trim8b (tripartite motif containing 8b): implicated via orthology, IEA based on TRIM8 (Hsa)
- trpc6a (transient receptor potential cation channel, subfamily C, member 6a): implicated via orthology, IEA based on TRPC6 (Hsa), Trpc6 (Rno)
- trpc6b (transient receptor potential cation channel, subfamily C, member 6b): implicated via orthology, IEA based on TRPC6 (Hsa), Trpc6 (Rno)
- vldlr (very low density lipoprotein receptor): marker via orthology, IEA based on Vldlr (Rno)
- vwf (von Willebrand factor): marker via orthology, IEA based on VWF (Hsa)

Further genes annotated to more specific terms (20):
actn1, actn2b, actn3a, actn3b, anln, anln2, anxa5a, anxa5b, crb2a, crb2b, inf2, ly6m5, myo1ea, myo1eb, nphs2, nr3c1, pax2a, pax2b, pla2g7, plce1

Disease: focal segmental glomerulosclerosis
A clinicopathological syndrome or diagnostic term for a type of glomerular injury that has multiple causes, primary or secondary. Clinical features include PROTEINURIA, reduced GLOMERULAR FILTRATION RATE, and EDEMA. Kidney biopsy initially indicates focal segmental glomerular consolidation (hyalinosis) or scarring which can progress to globally sclerotic glomeruli leading to eventual KIDNEY FAILURE.
Identifier: DOID:1312
Synonyms: FGS; focal glomerular sclerosis; Focal Glomerulosclerosis; Focal Sclerosing Glomerulonephritides; Focal Sclerosing Glomerulonephritis; FSGS
Parent terms: is a glomerulosclerosis
Child terms with annotated genes: nephrotic syndrome type 2 (8); focal segmental glomerulosclerosis 1 (6); focal segmental glomerulosclerosis 2 (2); focal segmental glomerulosclerosis 5 (1); focal segmental glomerulosclerosis 6 (2); focal segmental glomerulosclerosis 7 (2); focal segmental glomerulosclerosis 8 (2); focal segmental glomerulosclerosis 9 (2); focal segmental glomerulosclerosis 3 (1)
